Organism: Homo sapiens
Source: CellMarker 2.0
Tissue: Cornea
Condition: normal

Marker genes (8):
- ABCG2 (ATP binding cassette subfamily G member 2 (JR blood group)): experiment (PMID 33485387)
- ITGA9 (integrin subunit alpha 9): experiment (PMID 33485387)
- KRT14 (keratin 14): experiment (PMID 33485387)
- KRT15 (keratin 15): experiment (PMID 33485387)
- KRT19 (keratin 19): experiment (PMID 33485387)
- KRT5 (keratin 5): experiment (PMID 33485387)
- TP63 (tumor protein p63): experiment (PMID 33485387)
- VIM (vimentin): experiment (PMID 33485387)

Cell type: Limbal stem cell, Cornea
Cell Ontology: CL:0000034
Papers: Time-course single-cell RNA sequencing reveals transcriptional dynamics and heterogeneity of limbal stem cells derived from human pluripotent stem cells. Cell & bioscience 2021 (PMID 33485387)
